Transcription factor: TLX1 (T cell leukemia homeobox 1)
Species: Homo sapiens
Database: ChEA3 tissue library, muscle
Content: genes co-expressed with the factor in samples of this tissue

Co-expressed genes (300):
LIN28A, REN, GFRA3, PAX2, SALL4, NUAK2, KCNQ2, SLC39A2, SELENOV, URAD, FAM163B, IGDCC3, MCHR1, HOXB8, WDR86, NR0B1, KDR, EFNA2, DNMT3B, CELSR3, SP6, KIF26A, PELI1, FREM1, CDX2,
FERD3L, CRHBP, BNIP3P9, IGLON5, LIN28B, HTR1E, HOXD12, TUBB2B, TEX13B, TVP23C-CDRT4, KIF5C, SALL3, ENTREP2, ASIC2, GALNT8, FOXP4, SULT1C4, COL26A1, UNC5C, FIGNL2, PRAC2, GNG8, SEPTIN6, GULP1, DSC2,
EVX2, ENTPD3, EVX1, LIMD2, UNC5A, PLPPR5, GPR20, LTB, IL2RB, SSC4D, TRIM71, NUDT10, PDZD4, ZIC3, CYB5A, PRAC1, SULT4A1, ELFN1, SERPINB9, HOXB9, HOXA1, CYP26A1, TLE3, PRMT2IP, HMX1,
DSG2, TBX4, CRB2, SLC7A3, SH3BP1, FBN3, DLG4, PABPC1L2B, ABCA4, LINGO1, CNTNAP2, LRRC75B, ATF3, HIC2, ZNF697, AC009014.3, CBX2, REM2, LEF1, MDFI, TMEFF1, PHF21B, NTRK2, C20orf96, ZDHHC22,
PRR35, FOXA3, CCNB1IP1, APBA2, LAMC3, RSPO4, TENM4, TSPAN18, MDK, SINHCAF, BHLHE23, MSANTD3-TMEFF1, F2RL1, EFNA3, KCNMB4, TRAFD1, MMP28, MERTK, RCOR2, TBXT, BIK, BLMH, TERF1, IGF2BP1, SOX14,
VANGL2, RPRM, HOXD11, SLC22A2, AFAP1L2, NYAP1, KCNK5, ARID3A, ALOX15, CRABP2, ETS1, FZD10, HSP90B1, DLL3, RPL29P19, LINGO2, AP000344.4, BAMBI, HNRNPA1, ZSCAN10, TNFSF15, C18orf54, FSCN1, LPAR2, PRTG,
APCDD1, E2F5, NLGN4X, MEIS3P2, NDNF, TBX3, STRA6, RP11-185O21.1, DDIT4, CD24, TDO2, CNTFR, TIAM1, DPPA2, GAD1, PLEKHA8, CHSY1, SNCAIP, EFNA4, NINL, EFNB1, RP11-757F18.3, FEV, TTLL4, COL4A6,
MAD2L2, SLC32A1, GGT1, FLNB, CCDC33, CLIP2, ISM2, TMEM88, MYO6, INAVA, RAB3C, NET1, SLC16A9, MTA3, ARSL, SPIN4, BARX1, BMF, LRFN5, THSD7B, ADAMTS20, C2CD4C, PGGHG, SLITRK3, ALX1,
RSPO2, YY1P2, B4GALNT4, BBC3, FLI1, GUCA1A, EPOP, KRT8P30, ADCY8, DIO3, EIF3E, MSX1, RP11-500M10.1, SHC2, CTBP2, CPXM1, N4BP2, ZNF726, LEMD1, EPHA2, MEX3A, EBF4, TMEM132C, SPRY4, SEPTIN3,
ARHGEF3, ETV3, PLPPR3, TCF7L1, BAHCC1, ELOVL2, MACROH2A2, SLC5A4, LMX1B, RERG, ATP12A, TFAP2C, NRM, NBPF8, CCDC178, PMP22, CDH10, BST2, ROBO2, LYN, CDH24, ACP3, CUL7, KDM1A, FNDC11,
FOXO3B, ACTG1, ATP7B, RP11-350D17.3, NHSL3, GATA3, RP11-736N17.11, SYT10, NT5DC2, MICU3, AGBL5, ZNF516, FAM163A, PLEKHG3, DMRTC1, KDM5B, SNRPA, INPP5F, EPO, AL034550.1, FGFR2, TUB, TTLL8, ARID3B, HMGCLL1,
SHISAL2B, KIF21B, CDC42BPG, MEST, ZNF74, SEZ6L, NOL4L, STAR, RP11-56B16.2, CPNE2, PTPN13, TSHZ1, AKAP4, ZNF496, NID2, COLEC12, IGFBP3, TEK, GPC6, GDAP1L1, CSRNP1, NRP2, HOXB13, ARHGEF16, B4GALT6
